# Eosinophilic Asthma

Organism: Rattus norvegicus
Source: Rat Genome Database disease ontology annotations
Evidence codes: ISO sequence orthology

A severe type of asthma featuring elevated sputum and/or blood eosinophils.

Genes annotated directly (5):
- Ccl26 (C-C motif chemokine ligand 26): severity, ISO PMID:25936567
- Epx (eosinophil peroxidase): treatment, ISO PMID:28751233
- Il17a (interleukin 17A): ISO PMID:34825300
- Il1rl1 (interleukin 1 receptor-like 1): ISO PMID:29153414
- Tnf (tumor necrosis factor): ISO PMID:34825300

Identifier: DOID:9000406
Synonyms: EA
Parent terms: is a asthma
